Organism: Homo sapiens
Source: miEAA, NPInter mature

microRNAs (24):
hsa-miR-125b-2-3p hsa-miR-497-3p hsa-miR-3123 hsa-miR-552-3p hsa-miR-140-3p hsa-miR-18b-3p hsa-miR-424-3p hsa-miR-128-3p hsa-miR-648 hsa-miR-16-1-3p hsa-miR-125b-5p hsa-miR-122-3p hsa-miR-1324 hsa-miR-764 hsa-miR-32-3p hsa-miR-15b-3p hsa-miR-548v hsa-miR-939-5p hsa-miR-6838-5p hsa-miR-595 hsa-miR-574-3p hsa-miR-15a-3p hsa-miR-195-3p hsa-miR-4302

microRNA set: FBXL20
